TAS2R3 (Homo sapiens): relations recorded in curated interaction databases

TAS2R3 interacts with DDX39A (BioGRID) [PMID 32393512].